Organism: Homo sapiens
Source: ChEA3 tissue library, fibroblast
Content: genes co-expressed with the factor in samples of this tissue

Co-expressed genes (300):
PPIL1P1, RP11-368J22.2, RP11-288C17.3, GOLGA2P3Y, BECN2, RP11-449D8.3, RP11-707M1.1, RP11-467J12.3, RP11-29H23.6, CTD-2377D24.2, OR7E129P, ALDH7A1P1, AC020550.7, RP11-438N5.4, VTI1BP4, HSD17B7P1, CTD-2224J9.7, CNN2P11, EVX2, RP11-1166P10.7, ATP6V0E1P2, TP73, DDX11L5, RPS15AP1, RP11-330C7.3,
DDX11L2, CTD-2138O14.1, RBMX2P2, RP11-562A8.1, RP11-1109M24.7, CYP26C1, RPL35AP32, MTND1P11, AC002984.2, BRD7P1, RPL7P25, TDRD6, RP11-432B6.1, FCF1P1, MRPS16P2, CTD-2315A10.1, OR7E91P, RP11-18B16.1, CTD-2049O17.1, RPS11P1, RP13-36G14.3, RP11-301A5.2, RP11-177C12.1, PVRIG2P, RP11-312J18.7,
RP11-729L2.2, ANGPTL8, RP11-146B14.1, ZNF420, DDX11L10, BTLA, RP11-552O4.2, RP11-156F23.2, GIPC2, RPL30P3, KLHL3, C1orf162, NDUFA9P1, RP11-829H16.1, KLF7P1, CTC-459F4.6, AL365181.1, HSPE1P26, RPS10P2, NDUFA8P1, RP11-458I7.1, OR7E2P, RBMX2P1, RP11-447G11.1, NUTF2P6,
AC005229.5, NLRP10, RP11-342F17.1, RP5-1120P11.4, ZNF709, RP11-295P9.2, RP11-344P13.3, RPL23AP25, RP3-403A15.1, RP11-162A12.3, AC009237.2, RP11-1G11.2, RP11-668G10.2, AC016772.4, RPSAP73, RP11-11C20.1, RP11-801G16.2, RP11-677M14.6, RPL21P24, RPL23AP8, RAB40AL, CCDC150P1, ZNF480, RP11-533K11.1, LYSMD3,
AC016894.1, CARD17P, RP3-406A7.5, PGDP1, TTC41P, STAC, PRUNE1P1, RPS20P5, GAPDHP27, RPL7AP56, EXOSC7, RPL23AP80, MRPS36P5, SFR1P2, TMTC2, SACK1C, COX7BP1, RP11-386B13.1, CLEC20A, HSPE1P22, MTRF1LP2, CTD-2302E22.1, BTF3P11, KRR1P1, RP11-129B9.2,
RPL23AP97, ANGPTL7, HMGN2P24, TRIM52, AIMP1P1, RNF43, RP11-364P2.2, UTS2B, SHQ1, VAV3, RP11-203L2.3, EIF4EP2, FO538757.2, RP11-3K24.2, RP11-288K12.1, HNRNPA1P50, RPL12P21, SRPRB, OTUD4P1, COX6B1P1, KCTD9P1, FAM81B, ZNF77, CTAGE10P, CTD-2315A10.2,
MTND2P26, JTBP1, NECAP1, RP11-134K13.2, USF3, AL049758.2, RPL21P4, KLF17P1, RSPRY1, RP4-631H13.5, TARS2, PSMA5, RP3-509I19.1, RP11-793H13.12, AC002553.4, SYCE3, KATNBL1P3, RP11-60C6.5, RP5-1000K24.2, CXCR6, CNBD2, NUDT16, PRPH2, FCF1P7, ZEB2P1,
USP4, RP11-2H8.4, ATG9B, CHN1, SLC22A2, SDCBPP1, RPL36P20, ZC3H10, RP3-525L6.2, NBPF22P, DDX18P6, F12, ANXA1, ZSCAN5DP, ATXN1, IDE, RAP1BP3, RP11-434D2.9, RGS17P1, SGPP2, CTAGE11P, MBLAC2, FAM231D, TBC1D22B, AEBP2,
CTSLP6, AC073052.1, METTL15P1, IFIT6P, TEX13D, NBEAP1, RP11-512F24.1, RPS12P18, COA7, ZNF761, PAIP1P1, TMEM74B, DYNC2LI1, HNRNPA1P25, RPL17P17, RPL7P44, RP4-533D7.3, RP11-293A21.2, CLRN1, ANXA10, PPP1CB, RAB30, ANKRD20A8P, RP11-552E4.2, RP11-613C6.4,
RANBP17, HMGA1P2, RP11-739N20.3, AC074117.13, AC018463.5, EMC2, THAP6, MTND4P16, RP11-510I6.3, DELEC1, ATP6V1E1P1, GPRASP2, SQOR, NDUFB8P2, DDX18P1, RP11-750I4.2, U82670.9, ZNF227, ZFP69, ZNF671, NPM1P32, KRT17P2, RP11-136H13.2, SNRPEP3, AIFM1P1,
RP5-1028K7.3, PRAMEF19, GTF2H1, RP11-420A21.1, PACRGL, AL162151.3, RPS26P54, RP11-1134I14.2, SLC22A13, FTL, PLGLB1, NUP210L, DENND1B, CXorf38, TYW5, DTX2P1, PPP1R2P2, TOR1AIP2, ANAPC10, RP11-611O2.3, CEP41, MIDEAS, MIER1, CFAP70, KLHL28,
HNRNPA1P44, RP11-23J18.1, RP11-16E23.4, RP11-323I15.3, EIF3LP2, PSMB4, SAR1B, RP11-3K24.3, SPEF2, HMGB3P31, TOB1, INTS7, AFG1L, PARGP1, RIDA, RPS7P13, NBPF7P, C6orf62, PSG5, CLDN15, AC093716.1, SPATA9, BTBD10, ANKRD20A3P, TSTD3P

Transcription factor: ZSCAN5B (zinc finger and SCAN domain containing 5B)
